Organism: Drosophila melanogaster
Source: FlyBase phenotype annotations (phenotypic class, or the anatomical structure affected)

Genes whose perturbation gives this phenotype (1):
- mam (mastermind): mam<k1514> PMID:17220884

Phenotype: adult olfactory receptor neuron Or49a/85f
Adult olfactory receptor neuron (ORN) that expresses Or49a and Or85f (Benton et al., 2025). Its dendrite transduces signals from basiconic sensillum ab10 and it responds to iridoids (Benton et al., 2025). Its axon innervates antennal lobe glomerulus DL4, bilaterally (Benton et al., 2025). It expresses sNPF (Carlsson et al., 2010). It develops from an Nba precursor (Benton et al., 2025). There are approximately 20-25 of these cells per side in females and around 10 in males (Grabe et al., 2016; Benton et al., 2025).
Identifier: FBbt:00067055
Synonyms: adult olfactory receptor neuron Or49a; adult olfactory receptor neuron Or85f; adult ORN Or49a/85f; adult ORN Or85f/49a; odorant receptor neuron DL4; odorant receptor neuron Or49a
Parent terms: is a sNPF neuron; is a antennal olfactory receptor neuron of basiconic sensillum; is a bilateral antennal lobe receptor neuron; is a adult neurosecretory neuron; is a adult peptidergic neuron
